NCI-H1568
Homo sapiens, Harmonizome dataset Klijn et al., Nat. Biotechnol., 2015 Cell Line Gene Expression Profiles

disease: adenocarcinoma; non-small cell lung cancer (lung primary) (Cell Line Ontology, CLO_0008001)

Set type: cell line
Association: gene-cell line associations by differential expression of gene across cell lines
Measurement: gene expression by RNA-seq

High expression (895):
BZW2, TCAIM, EFNA1, BBS4, TAB3, LINC00294, TCEAL9, P2RX4, ALG10B, DUSP16, SLC35F6, IGF1R, ADAMTSL4, PRPF18, ZNF761, CLIP1, CUL4A, TPM3P9, IQGAP1, DLGAP1-AS1, MAN1B1, GRAMD2A, TCP11L1, TUFT1, PCID2,
SLC16A4, BEND7, OTUD7B, MORN3, TEAD1, GINM1, DAG1, AKTIP, LIMA1, LRP11, SEC61A2, PHF20, FOXO4, TMPPE, MOB3B, RHOBTB1, IGF2BP3, PXDC1, RPRD1B, DNAJC27-AS1, LOC100129034, USP12, TINCR, CHD1L, ADGRG6,
ARIH1, ZNF765, LATS2, HERPUD1, MTMR11, ICMT-DT, MCM9, DEGS1, ZFX, ANO6, OPN3, FLVCR2, PRKAB2, RHOB, LOC100129550, NEO1, PISD, SPTSSA, FOS, KRT80, LATS1, CTBS, RDX, TMF1, MFSD8,
B4GALT4, PPM1L, MID1, SSH2, CD59, KMO, HSPA14, ATP11A, ATP7B, RETREG1, TTI1, PPM1H, FNDC3A, HSPA2, TENT5A, DSP, NR4A3, CGN, TBC1D32, FANK1, MYO6, RBM7, ERO1A, SLF1, UBE3B,
MAFK, IREB2, CTBP1-DT, RHOV, GABARAPL1, DIS3L, SH2D4A, MCM10, PEX1, ADPGK, MESD, SF3B4, ATP2B1, AKAP9, RPN2, EIF3CL, OSCP1, MT-ND6, CTNNA1, ATP6V1C2, CEBPD, APH1A, NVL, RHOBTB2, SVIL,
CDNF, SLC2A3, PMS2, HSP90B1, ESYT2, ENSA, FZD6, AP1AR, HTATIP2, TMED10, CAMK2G, EGFR, HACD3, CPE, SIK1, RBL1, SNX27, SLC35A3, ARPIN, GATAD1, FOXC1, ATXN2, CD276, CFL1P1, C1QTNF6,
NCOA1, MAGT1, SPIRE2, USP28, ANP32E, ADPGK-AS1, LAPTM4A, TLE6, GOLPH3L, PIP5K1A, RALGAPA1, EML2, ITGA1, CHMP2B, SENP6, WWC3, MT1F, MAN2B2, ZNF525, POFUT3, TADA2B, PPTC7, AAGAB, GNAQ, CRTC3,
SLC9A6, GRAMD1C, RNF19A, SLC7A2, IPO7, ANKRD46, CDS1, CERS5, MBTPS2, RBM47, RILPL1, OSER1, ST3GAL1, C3orf38, B4GALT1, LOC100128653, PATJ, SLC44A2, LOC100130746, PDE4DIP, VPS45, FOSB, VWA5A, CCDC47, OCIAD1,
STK3, ITFG1, JPH3, FIGNL1, SGF29, INTS14, RIPK2, JAK1, ABCG2, PSMC6, ULBP1, TOGARAM1, FAM174B, PIGA, SCAPER, HACE1, SAMD8, CITED2, GOLPH3, CDV3, EPAS1, GDPD5, ZNRF2, NUFIP2, TFRC,
CGGBP1, GK5, CRIM1, CCDC121, SGPP1, RNF141, DTNB, PHYH, HSPA1L, SCARB1, HEATR5A, SETD2, R3HDM2, CTPS1, SLC49A4, MIGA1, ATXN1L, NBPF11, DPP8, MGAT4A, MANBA, ANKRD6, XIAP, CHD9, NBPF12,
SLC5A6, ASB14, IQCE, LMTK2, C6orf120, GANAB, SIDT2, SSR1, KRIT1, RPRD2, SLC25A43, HPS5, TARS3, NBPF10, KASH5, CSGALNACT1, TNFAIP8, SEPHS1, ABTB2, ENTPD1, DENND5B, DNAJC27, PRUNE1, PPP2R3A, BPNT2,
HERPUD2, JDP2, MAN1B1-DT, ADCY3, KHNYN, GAB1, MPZL3, LYSMD1, DOCK5, ZWILCH, PURB, LMLN, PPCS, ZFAND5, POM121C, PDIA6, LCTL, N4BP2, CKS1B, SPAG16, ALG11, SLC41A2, PGM2, ZNF655, PTPN12,
RBM8A, CHRD, DCPH1, H6PD, PTPRF, HECTD1, SLC9D1, PYGL, TAF1B, C1GALT1, FERMT2, TOP2B, MROH8, ATAD1, LTAP1, UGP2, SELENOF, HIPK3, BOLA1, ITSN2, MTHFD1L, ZFP69, MAN2A2, GALNT6, FKBP2,
SLC24A1, SAV1, CDK6, USP42, WEE1, MUTYH, CLN3, SIN3B, STYK1, C22orf46P, TMEM170A, CLPX, PTPN9, UTP14C, SEPTIN11, TGM1, SETDB1, EIF4E3, TRIP4, VDAC2, HIPK1, BET1, RBL2, SGCE, SASH1,
EIF4H, PTGR2, MT-ND5, TDRKH, COXFA4L3, ACVR2B, TMED3, ZNF615, GABPB2, EXOC6B, TCTN2, FBXW8, VTN, RNF170, TMED4, TMED5, SLC46A1, DHX32, UBE2Q2, AP4S1, ZC3H13, CTR9, SUSD5, MATCAP2, FEZ2,
NR3C1, CHMP5, PPP1R21, SNX22, SLC45A4, VPS54, UNC50, SPNS1, FNBP1L, LPP, KIAA0319L, MIDEAS, TCEAL8, SLC39A1, PPP4R2, TMEM254-AS1, ATRAID, CDK13, RNF224, OTX1, SORT1, BRD7, PRSS8, SMC1B, CMTM4,
ZNF845, FPGT, TLE2, MCL1, IFT54, TMX2-CTNND1, SNAPC5, ZBED5-AS1, CNNM4, MISFA, RMND1, PPT1, EEIG2, CTSL, COG3, KIAA0825, CFAP206, SLC7A6, CCT6A3P, KIF23, MED13L, APOOL, SOX13, CASTOR3P, SLC11A2,
ANXA9, ARHGAP32, NFYB, NTN4, NAXD, PLAAT3, LIMD1-AS1, BAIAP2L1, ABHD4, KLHL27, BAG1, RASL11A, PDCD7, FRMD4B, NUDT17, MED19, ABHD17C, TFAP2A, PKN2, GTF2B, COPB1, KLF4, PHF3, SLC7A6OS, IQANK1,
BHLHE40, REPS1, FEM1B, IL13RA1, CTNND1, USP47, SSX2IP, RAB2A, WBP4, CDC40, PHKB, FBLN1, POLR3C, AFDN, TMEM41B, CEBPZOS, PDE4D, STRN, ATP13A2, CHTOP, ARNT, LIMD1, LINC00235, LPCAT1, LOC100652768,
ADAR, UBASH3B, DSTN, RCN2, SBF2, HGSNAT, TENT4B, PIGZ, PPIB, SMU1, NEDD4, TBL2, PRDX4, CCDC122, CNPY2, ZNF654, SLC35A1, KAT6B, ANKMY2, ZNF687, CATIP, ADAP2, FTX, TES, KLHL28,
PAQR7, PSMD10, OSBPL9, USP24, BABAM2-AS1, PTS, UFM1, SEM1, CHD2, MED29, STAG3, AGBL5, MRFAP1L1, SCFD1, MYO9A, NUAK2, ARRB1, ELAPOR2, EIF2AK1, SOS2, IQCH, ENTPD5, GXYLT1, DCAF1, RNF214,
HTATSF1, GRIK5, PLEKHA8P1, GDAP2, KLF3, TRRAP, PEX11A, PGRMC2, PRPF38B, ZBED5, TESK2, DNAPTP3, TMEM106C, BRI3, LOC100129781, STYX, ARMCX5-GPRASP2, GPRASP2, RBAK, NECTIN2, SLC7A1, WFS1, GATA3, NEK3, CATSPERG,
PDIA3P1, NUAK1, ODF2L, ZCCHC8, IP6K1, RAB8B, IQCH-AS1, MARCKS, PSMD4, DOCK3, PLEKHH1, USP8, SH3D19, DPY19L4, RASA3, TICRR, ZSCAN25, CYP1A1, LOC730257, TMTC3, GNB4, CTTNBP2NL, TRIM33, ANKIB1, SYDE2,
RHOBTB3, PRKD3, ENTPD1-AS1, ERLIN2, SPTY2D1, FHL2, PHLPP2, PDZD2, MIR4700, SUN1, TMEM107, PDS5B, RDH10, NUDT5, AMIGO1, DDX59, LYPD3, HSP90B3P, YTHDF3, XPR1, TACC2, SERINC1, TXNRD1, EIF4A2, TMTC2,
UFL1, EEF2K, TARS2, RNF115, SNX6, SNX13, ZNF362, FBXO3, FAM107B, LZTFL1, HEATR5B, FBXW7, CELSR1, SAP18, EDC3, ZYG11B, PCYOX1, PRKAR2A, NBN, NFXL1, HEY1, ARID2, KITLG, LAMP1, WDR89,
TMEM250, RAD21, CYP1B1, FAM199X, ABCA11P, APH1B, MAP7, MT1E, RAB9A, CDC42BPB, KRT18, TBC1D9, CDC123, TCF7L2, TPD52L1, ROCK2, PARD6B, LIMK2, DUSP1, SLC66A3, S100A10, VIPAS39, LOC100507291, SLC25A45, ACTR6,
IGFBP3, DST, WNT10B, CRPPA, GOLGA4, SELENOI, GNAO1, EXD2, FOXK1, KBTBD7, PTEN, LCAT, ZNF844, GNPNAT1, CELF5, SEC61G, STAG2, FURIN, PACSIN3, LOC286437, C1GALT1C1, MORF4L1, NHLRC3, EIF1B-AS1, CSF1R,
TRAPPC6B, ACP1, RAD54L2, LOC100132240, ATP2B1-AS1, UBA3, NLRX1, DTD2, TMEM117, AHI1, NBPF14, ATRX, LSM14A, ADM, UNC119B, BKGD, ARMC8, SUV39H2, PRECSIT, EFNA3, EFCAB11, VAV2, DNAH7, LOC643770, FOXJ2,
ALDH3B2, EFR3B, MIR4775, LTBP1, CDK1, MYLK4, S100A13, P4HTM, DPY30, RCN1, DNAJA1, ZBED8L, MATK, PROSER2, ACP6, ZNF507, SNX14, HYOU1, C2orf15, CMTM8, NFYC, SPOPL, SNUPN, ICA1, CREBL2,
CENPA, NPTN, SEMA4F, ZNF623, ZFYVE9, PIK3C2A, PEX11B, RIPK1, GNG3, NFIL3, ENOX2, SDR39U1, GNRHR2, PDGFA, MORF4L2-AS1, PPP5D1P, BRCC3, PYGO2, MIOS, ZNF638, VPS50, TRAPPC9, RCAN1, IBTK, VPS41,
UBXN2B, AGO1, CAMK1D, ARFGEF1, SMS, LEPROT, VPS35, ZMYM1, TCTN1, CCND3, VPS72, ATF3, UEVLD, PRPH, INTS3, TLCD2, CFAP418, OSR2, CCDC51, BLTP2, BABAM2, LRPAP1, LDHA, TEKTIP1, FAM184A,
GLB1, DKFZP586I1420, PLEKHA8, WNT4, ZDBF2, ADPRHL1, TIRAP, MARVELD2, DNAJC25, USP1, DOP1B, TTC41P, ANKRD13C, TLE3, NKRF, PDS5A, BAZ1B, ASAP2, NBPF8, BCL7B, RCHY1, CTDSPL, NUP210L, MTA3, BANP,
PIK3CB, CRKL, C1RL, ZFHX3, REL, SPECC1L, FCHO2, PPIL4, ITPRIPL2, KATNA1, GPR179, UPF3B, LMBRD1, IPPK, MAGI3, KIAA0232, LOC100133091, FAM78A, LASP1NB, PCMTD1, OSGIN2, GLCCI1, TTC7A, TAF4, SF3B3,
MAPKAPK5, CDC42SE1, SP1, VWA1, VKORC1L1, KLLN, MRTFA, ZDHHC4, RHBDD2, NR4A1, CEMIP2, ADCY6, DNAJC15, HAUS3, ZNF468, FAM151B, SLAIN2, PDE8B, CDC14A, PRPF3, ZP3, VEPH1, TMEM179B, UBE2K, LINC00963,
RXRA, GRID2IP, CAPN7, DSN1, SLC38A1, ARHGAP35, C1orf56, MIR4258, TBC1D5, RAPGEF1, GGH, ZC2HC1C, XYLB, BFSP1, CUX1, MFSD12, USP45, SOX15, SMAP1, MITF, DMXL1, SNORD118, HIC2, EXO1, LOC644762,
NSD2, MCF2L, CABLES2, PTP4A1, TMEM184A, LOC646021, TXNDC16, FAM89A, CD46, FRS2, TPT1-AS1, LOC100506551, SYNE2, SEMA3G, MPHOSPH8, ARHGEF37, TFAP2C, SCNM1, UBE2Q1, HDDC2

Low expression (684):
ATP9B, ZBTB11-AS1, SPIN2A, TRUB2, KYAT1, CLUH, FAHD2A, NSUN3, PRR7, DHX58, FLRT1, SHLD1, SNORD84, H3-3A, SRP54-AS1, TOMM70, SCARF1, SNORC, CRYGS, IL23A, PARGP1, RBFA, MRPL14, WASH7P, GRIP2,
STK11, SNX32, ARL6, MRPL38, MED31, FTSJ1, APEX2, ETV2, NDUFAF8, H2AC15, MIR4315-2, NUDT22, PITRM1, SNORD74, ATP5F1A, GUK1, MRPL55, NDUFV1, FGF18, LHB, ARL13B, ANGPT2, JPT1, MSTO1, TBC1D23,
IMMT, NDUFS2, TRMT10C, LINC00652, DLD, SH3BGRL3, MIR5047, THUMPD3-AS1, PFDN2, CSNK2B, POMT1, SMIM29, HARS1, SPAG8, ZBTB11, INO80C, DDX5, NOC4L, CLDND1, NDUFV2, ABCB8, TFB2M, FLJ42351, NTMT1, MRPL12,
GRK4, PITRM1-AS1, FUT8-AS1, SNORD99, DEDD, SYNRG, NUP50-DT, KATNB1, RALY, ZNF182, H2BC6, FSIP1, CD27-AS1, RABIF, UBA1, GCDH, SNAPC2, GPS1, BBLN, HLA-G, HMGXB3, SNHG9, SNORD62B, NDUFS8, ABHD10,
FAXDC2, GLYCTK, ZKSCAN8P1, TMPRSS9, IFI27L2, COL5A3, ELK1, HAGHL, TMEM88, MIR1914, NARF, CRSP8P, SRA1, GTPBP4, ALDH1B1, MSTO2P, BTBD19, MRPL16, NDUFS7, LOC646719, MIR3064, UBE2B, PCCB, TTLL9, VARS1,
YWHAEP1, LOC100507131, PMF1, FUT8, MIRLET7BHG, RPS6KL1, MIR877, LRRC37A2, NXT1, CEP170, MIR4690, ACTR1A, SPRTN, AQP6, C19orf53, ZNF428, LOC100130548, OSBPL7, IFI27, TBC1D24, ZC3HC1, AURKAIP1, SNHG4, LOC100287049, NDUFB7,
GPKOW, SLC25A44, TIMM23B, RWDD4, SRRM5, ARMC6, SNORD23, RIN3, RRN3P3, CPOX, PTGER4, METTL13, CA13, DCUN1D3, GPSM3, C18ORF21, PDXP, HNRNPAB, C1orf53, KIN, NXPE3, PHF1, SNORD65, CABP7, POLR1HASP,
CBARP, TFG, PMF1-BGLAP, HIGD2A, RASA4CP, GOSR2, WASHC1, C21orf91-OT1, ATP5F1C, ALKBH7, DOCK4, LOC100507053, SYN1, ZNF668, NDUFB11, RGS14, VCF1, MTX1, NLRP9, WASH2P, ASPSCR1, PTGES2, CARD19, NPFF, TWF2,
ARHGEF2, GET3, RELL2, NNT-AS1, RBX1, DCAF8, PCNP, RARA, CEP97, NME1-NME2, METTL22, TOMM40L, TRIM37, H3-3B, SNORD12B, MIIP, ASH1L-AS1, JMJD7, PRADC1, ECSIT, CHST5, CAPN11, ARF1, PIANP, HCG27,
VCF2, PTPRN, ARHGAP24, SMARCA4, ATP11C, ASB6, DNAJC7, CCDC39, SLC1A1, NAA50, DAP3, LRRC59, THRA, PFKFB3, SNORD10, MIMS1, INKA1, MRPL4, GADD45GIP1, SNORA53, NOL12, CDC37, SNORA41, CPNE5, ANTKMT,
RUSC1, EP400P1, SNX11, PRELID1, CFL1, ZNF248, CACNB1, C15orf62, ARHGDIA, LOC100506674, MIR3620, NDUFB2, EIF3IP1, ATG3, ARID3C, AGK, SIRAL2, USF1, TMSB10, CLPB, ARHGAP42, CCDC22, FBXL6, PLAC8L1, CDK4,
GCSAM, APLN, SNORA16A, MIR1181, GCNT7, SLC39A3, SLC5A4, MRPL58, SAP130, CLPP, MT-TK, AKR7L, DYNLT3, ELOB, ZFYVE27, MTLN, TAF1A, TLR9, FH, MIR616, DHPS, SYT11, SPIN2B, CD27, STX10,
TMEM161B-DT, NME2, GCAT, PPP4R4, H2BC13, ORAI2, LRRC20, CDKL3, DDX52, ASMTL-AS1, SNORD49B, CNP, MIGA2, CD79A, COG1, ITPKA, NDUFS4, SNORA56, NME1, HLA-J, RSPO1, LINC03040, ARAF, ST3GAL2, TKTL1,
CFAP61, AP5S1, AKR7A3, TIMM29, SKIC2, SCO2, SCARNA10, USP30-AS1, SNORD49A, GLS, DDX41, IGFBP6, RAVER1, MIR4746, TCEAL3, REC8, NDUFS1, TSSC4, USE1, RMC1, LEAP2, CNOT9, LAMTOR2, MPV17L2, LIF,
ACLY, TXNDC17, CNTLN, INTS11, SIRT6, PODNL1, OSGEP, NNT, ZNHIT1, LUZP6, MTPN, CORO1A, PSMG2, RRP36, MARCHF3, METTL17, IBA57, LOC256880, MRPL27, FAM131B, RPS26, SNORD88C, NOTCH4, SNORA57, IMP4,
CMSS1, ORMDL1, FPGS, ST6GALNAC4, ATG12, TRABD2A, DUS1L, UBL5, IVD, NIT2, DNAJC12, SHISAL2B, STAT4, FAAP100, FIBP, SCAMP3, NDUFA8, NDUFAB1, ANTXR2, MYH9, HAPLN3, MRPS14, LAS1L, NDUFA2, CFAP96,
FTL, SNRPB, ZSCAN16-AS1, SPOP, DCTN3, GLRX2, MIR1254-1, HMOX2, PIAS2, FARSA, RAB37, MRPS18C, LOC100505771, CHP1, RAB4B-EGLN2, CYB5A, NSUN6, SNORA26, ISOC2, LOC441124, NDUFA9, LINC01003, NCDN, VAMP1, CDK5,
TMEM131L, MBD1, TMEM11, PDZD11, MRPL10, EIF5A, PTRH1, PGP, TMEM106A, PRORSD1P, PFN1, LNP1, FLT3LG, AARSD1, B9D2, PORCN, SNORD58B, LPCAT4, PSMB3, CEP83-DT, FBXL15, VOPP1, SLC13A4, ZNF512, SCARNA27,
CBLB, HDAC3, ADSL, TRIR, DNAH6, PSME3, TLDC2, METTL26, TNKS2-DT, ATP6V0C, LOC100506124, SPOCD1, C2, PYCR2, PLCB2, EBP, NAPG, ALAS1, EIF4A1, WDR37, ZBTB20, YWHAH-AS1, MRPL28, CREB3L1, IDH3B,
MRPL35, IER3IP1, CTSC, TSC22D3, D2HGDH, SUCLG1, CHD4, DRD4, GATB, SAMTOR, FABP6, ECHS1, IFT25, CARD6, LINC01560, BMP4, SPRED1, DNM1P35, SMG7-AS1, RRN3, CYBC1, FBXL12, PLXNC1, NUP85, CTDP1,
TOMM22, IMPDH1, MXD3, SNORD58C, TPK1, ABI3BP, MON1A, SNORD32A, SDHC, SNTB1, PTCD3, THG1L, UBALD2, CASP3, ATAT1, ADD3-AS1, SELENOO, C19orf25, ICAM3, PLPPR3, TBC1D7, CDK9, ING4, FBXW9, USP5,
SEH1L, TPGS1, CDK11B, TOGARAM2, CIP2A, FAM89B, CCDC28B, RPL24, MAP2K2, SENP3-EIF4A1, SLC66A2, DNAJC17, AMDHD2, SCARNA16, DOCK11, TRIM14, CD74, HSPD1, ITGB1BP2, COPS7B, LY6G5C, ASMTL, MAPRE2, RAB4B, BAG6,
SCRN2, LINC-PINT, C1orf220, OGG1, ELOF1, CFAP251, AP3S1, USP21, BCS1L, BNIP1, GRB2, DOHH, NAA38, MIR3934, PIN1, IRF2BP2, SEC16B, LINC01140, TBL3, MUS81, TRAF5, MIA-RAB4B, NTHL1, MALT1, R3HDM1,
RING1, MIR3605, NHP2, COMMD5, ACAP3, PPIF, PNPLA2, MIR1248, ACOT7, IRF2, ZNF500, IFFO1, MBNL1, UXT, FDPS, SNORD77, ZNF207, NOXO1, PRR29, TRIM41, GTF2A2, MIR4435-2HG, SNORD12, EIF4EBP3, CLTA,
MRPS18A, TSEN15, ANKRD39, MAP7D2, SMIM30, TBC1D25, QTRT1, PGAP6, PTP4A2, SNRPC, PHB1, PDZD7, RAB5C, HDAC9, UBQLN4, CHCHD3, LINC00115, SNU13, HADHB, MIR4453, UBALD1, GRIN3A, TPGS2, IFT57, MPND,
EGLN2, NDUFB8, WDR62, HLA-H, H1-10-AS1, PIP4P1, OGFOD2, ARF5, CDK5RAP1, SNORD52, GFM2, UXT-AS1, YY1AP1, LOC100506804, ARRDC1-AS1, SCOC-AS1, RNMT, YBX1, REPIN1, PDLIM7, MRPL41, TMEM183A, ZNF41, STARD3, DGLUCY,
ZNF212, FAM53C, SNORA48, TRAP1, PLEKHM1P1, UQCRFS1, SPATA31H1, RHOG, TRIM27, GTPBP6, RASD1, LOC100505870, LOC100133039, BAX, NIT1, CEP41, CEP131, MRPS16, PLCD1, AGPAT1, NOL4L, MRNIP, EMC8, SNORD17, MRPL23,
ANXA6, NR1I3, ZNF124, PPP1R10, PLEKHM1, GCNA, LYPLA2, CTU2, TAF6L
